Organism: Sus scrofa
Source: Gene Ontology annotations
Aspect: biological process
Evidence codes: IEA electronic annotation

Genes annotated directly (1):
- CAPRIN1 (cell cycle associated protein 1): involved in, IEA

Further genes annotated to more specific terms (1):
EIF4ENIF1

GO term: regulation of deadenylation-dependent decapping of nuclear-transcribed mRNA
Any process that modulates the frequency, rate or extent of deadenylation-dependent decapping of nuclear-transcribed mRNA.
Identifier: GO:0106288
Parent terms: is a regulation of mRNA catabolic process
Regulates: regulates deadenylation-dependent decapping of nuclear-transcribed mRNA
Child terms with annotated genes: negative regulation of deadenylation-dependent decapping of nuclear-transcribed mRNA (1)
